# TFAP2E (transcription factor AP-2 epsilon)

Organism: Homo sapiens
Source: ChEA3 tissue library, lung
Content: genes co-expressed with the factor in samples of this tissue

Co-expressed genes (300):
PGAM2, PCBP2, MYOT, ARSLP1, RP11-157L3.6, RP4-777O23.3, SAPCD1, PLGLA, AL365273.1, IDSP1, RP3-369A17.6, CELF6, AC009963.3, CDK3, AC073464.7, RP11-1280N14.3, CCM2L, RP11-106M3.2, FAM238A, RP11-113C12.4, RP11-848G14.2, PDE4DIPP4, RP11-141C7.2, NUP210P3, RPL23AP34,
CDRT15, RP11-134E15.1, IMPA1P1, KRTAP5-2, PFN1P4, CCL27, RP11-551L14.8, SIGLEC22P, BMS1P3, RP11-402G3.5, IFITM4P, TRIM26BP, OR8T1P, RP11-690I21.3, OR2A42, OR10AB1P, RP1-172H20.4, RP11-206L10.8, AC131097.4, GRIFIN, MGAM2, RP11-1305N21.3, CADM3, CYP4A26P, OR5BA1P,
PDZK1P1, BMS1P7, BCRP1, RP13-228J13.10, CLDN34, XX-FW81066F1.2, RP13-210D15.4, RP11-15B24.3, RP11-508N22.9, RP11-303G3.6, AC213203.1, RP11-481L19.3, RP11-403I13.4, MED28P8, RP11-834C11.7, RP11-84A14.6, CTC-312O10.2, CTD-2285G11.1, FXYD6-FXYD2, DEFB109B, GPR79P, RP11-481L19.2, AC007272.3, GFOD3P, OR5BK1P,
RP11-131M6.1, RP11-741G21.1, RP11-250H24.2, RP11-727A23.8, RP11-231C14.6, RP11-10K17.3, VPS11, ENHO, RP11-672F9.1, AC090774.2, AGAP13P, OR7E101P, LGALS9DP, AC004381.8, OR6U2P, TUBA3E, TDH, RP11-586K12.13, AC055876.1, HCG22, RP11-403P17.5, FAM25BP, MRPL35P3, OR5BT1P, OR6E1P,
OR2A1, SMIM26, RHOXF1P1, CDRT15P1, NIPA2P1, ZNF512, INCA1, GPAA1P1, AC009120.3, OR5E1P, ALX3, PTP4A1P6, PLGLB2, BMS1P21, COX7BP2, AC018804.6, RP11-795F19.5, FAM25A, RP5-937E21.8, OR52H2P, RP11-123K3.4, RP11-402G3.3, AC010642.2, SPINK7, FAM74A3,
CTC-250P20.2, ENPP7P7, RP3-511B24.5, ENPP7P5, RP4-665N4.4, TSSK2, RP11-23J9.7, RP11-403I13.9, REG3G, PGBD4P3, AQP2, AL450992.6, ETDB, RP11-477J21.2, CTD-2649C14.1, RP11-752G15.4, AC005779.2, RP11-346J10.2, RP11-322N21.2, PCBP2P1, GOLGA8M, PPP1R2P4, CYP2G1P, RP11-644F5.15, RP11-100G15.12,
SPATA20P1, FAM151A, PFN1P8, RP11-506K19.1, GS1-124K5.8, CYP4F25P, RP11-1281K21.2, RP13-210D15.9, YTHDF3, CYP4F60P, RP5-1173I20.1, CCDC196, LINC02881, RP11-645C24.4, OR52V1P, RP11-702H23.2, RP11-274B21.13, RP11-613H2.1, C14orf180, CAPN3, RP11-346M5.1, AC007283.4, OOSP1, RP11-382B18.5, LA16C-306E5.2,
ACSM5P1, RP11-368M16.7, LMNTD2, NEURL4, IGHE, LY6L, KRT18P60, NCAPGP2, RP13-644M16.4, RP11-74M13.5, AC093063.2, BP-2171C21.2, RP11-166N6.3, VENTXP6, DFFBP1, RP11-605P22.1, OR56B4, AC073135.8, CICP6, RNF186, WASHC2FP, CSPG4P5, RP11-343C2.7, ENPP7P4, PFN1P6,
RP11-343C2.9, CASP1P2, DPYS, RP11-369J21.13, ITIH4, PPIEL, LAP3, RP11-392E22.5, AC010547.9, DPPA2P4, RP11-192N10.2, AGAP5, ENDOU, RP11-182J1.14, DRICH1, ANKRD62P1, KRT8P47, MBL3P, FOXS1, TNNI3K, TMED6, KIAA0040, AC027682.1, RP11-295P9.13, RP11-419C5.2,
ULK4P2, PFN1P3, RP11-266K4.1, RPL23AP51, UGT2B10, FAM91A1, FAM91A3P, AC007875.2, RP11-986G18.3, NT5C1B, ACKR5, RP11-686G8.1, RP11-23J9.6, GPR146, RP11-184J23.2, AC005041.11, LA16C-60H5.7, GKN3P, RP11-576N17.3, ADAM21, NUS1P2, STRIP1, RP11-723O4.3, SVIL2P, DEFB109A,
RP11-505K9.4, RPS21P4, HMGN2P28, PTMAP4, TSSK1B, CTD-2313N18.7, BTNL10P, RP11-440I14.4, HMGN2P27, CATSPERE, SMIM10L2B, RP11-402L1.12, AC114737.3, CLCP1, ESRRAP2, CH17-385C13.2, TAS2R12P, ZFP92, HCG27, PPP1R9B, MYH7, HSD3BP5, TRGV1, AC018735.1, SH3BP1,
AC023908.1, RNASE2, E2F4, TMEM61, C5orf67, AC007389.1, MRPS31P4, ULK4P1, HMGN2P38, CLEC19A, RP11-340E6.1, AP005242.1, AC243587.1, HMGN2P5, HMGN2P15, RSU1P3, MRPS6P2, TUBA3D, CFAP410, DEFB109D, BPIFA4P, RPL23AP1, RP11-474N8.9, ENPP7P14, CTB-161M19.2
